Organism: Caenorhabditis elegans
Source: WormBase phenotype annotations

Genes whose perturbation gives this phenotype (7):
- par-1 (Serine/threonine-protein kinase par-1): (allele) WBPaper00032091
- mex-6 (Zinc finger protein mex-6): (RNAi) WBPaper00032091; (RNAi) WBPaper00044315
- spn-4 (RRM domain-containing protein): (RNAi) WBPaper00044315
- let-711 (CCR4-NOT transcription complex subunit let-711): (RNAi) WBPaper00032091
- mex-5 (Zinc finger protein mex-5): (RNAi) WBPaper00032091; (RNAi) WBPaper00044315
- xrn-2 (5'-3' exoribonuclease 2 homolog): (RNAi) WBPaper00026761
- xrn-1 (5'-3' exoribonuclease 1): (RNAi) WBPaper00042195

Phenotype: RNA degradation variant
Variations in the regulated breakdown of RNA species via the action of cellular enzymes (RNases) compared to control.
Identifier: WBPhenotype:0001826
Parent terms: is a RNA processing variant; is a RNA metabolism variant
